Organism: Mus musculus
Source: miEAA, NPInter mature

microRNAs (28):
mmu-miR-1192 mmu-miR-139-5p mmu-miR-154-5p mmu-miR-181a-5p mmu-miR-181b-5p mmu-miR-181c-5p mmu-miR-181d-5p mmu-miR-185-5p mmu-miR-188-5p mmu-miR-31-5p mmu-miR-323-3p mmu-miR-324-5p mmu-miR-335-5p mmu-miR-344d-3p mmu-miR-344e-3p mmu-miR-3473a mmu-miR-34b-5p mmu-miR-34c-5p mmu-miR-410-3p mmu-miR-423-3p mmu-miR-449a-5p mmu-miR-449b mmu-miR-449c-5p mmu-miR-495-3p mmu-miR-582-5p
mmu-miR-6921-5p mmu-miR-7061-3p mmu-miR-882

microRNA set: NONMMUG026672
